retrograde trans-synaptic signaling by nitric oxide, modulating synaptic transmission
Gallus gallus, Gene Ontology annotations

Modulation of synaptic transmission by cell-cell signaling from postsynapse to presynapse, across the synaptic cleft, mediated by nitric oxide.

Identifier: GO:0098925
Parent terms: is a retrograde trans-synaptic signaling by nitric oxide; is a trans-synaptic signaling by nitric oxide, modulating synaptic transmission
Aspect: biological process
Evidence codes: IEA electronic annotation

Genes annotated directly (1):
- GUCY1A3 (guanylate cyclase 1 soluble subunit alpha): involved in, IEA
